Organism: Aspergillus nidulans FGSC A4
Source: Gene Ontology annotations
Aspect: molecular function
Evidence codes: IBA biological aspect of ancestor

Genes annotated directly (2):
- ANIA_00855 (DEAD/DEAH box helicase): enables, IBA
- ANIA_10677 (DNA-dependent ATPase RAD54): enables, IBA

GO term: DNA translocase activity
Generation of movement along a single- or double-stranded DNA molecule, driven by ATP hydrolysis.
Identifier: GO:0015616
Parent terms: is a ATP-dependent activity, acting on DNA
